Short umbilical cord
Homo sapiens, Human Phenotype Ontology gene annotations

Decreased length of the umbilical cord.

Identifier: HP:0001196
Parent terms: is a Abnormality of the umbilical cord

Genes with this phenotype in their diseases (6):
- MUSK (muscle associated receptor tyrosine kinase): fetal akinesia deformation sequence 1 (OMIM:208150)
- PHGDH (phosphoglycerate dehydrogenase): Neu-Laxova syndrome 1 (OMIM:256520)
- ZMPSTE24 (zinc metallopeptidase STE24): Restrictive dermopathy (ORPHA:1662, very frequent); restrictive dermopathy 1 (OMIM:275210)
- LMNA (lamin A/C): Restrictive dermopathy (ORPHA:1662, very frequent)
- MTHFS (methenyltetrahydrofolate synthetase): neurodevelopmental disorder with microcephaly, epilepsy, and hypomyelination (OMIM:618367, 1/2)
- ADGRG6 (adhesion G protein-coupled receptor G6): lethal congenital contracture syndrome 9 (OMIM:616503, 1/4)
